Organism: Homo sapiens
Source: ChEA3 tissue library, brain
Content: genes co-expressed with the factor in samples of this tissue

Co-expressed genes (300):
RP3-382I10.3, AP000925.2, RBM22P4, CNTNAP5, KRT18P35, KRT8P20, DPPA5P1, RP11-460E7.9, AC068287.1, RP11-1060J15.5, RP11-15J10.9, CTD-2298J14.1, TRBV26, SGCD, ZNF767P, ARID1B, STRCP1, AL355480.4, PHC1, CFAP99, HSPE1P11, RP11-974F13.5, AL513412.1, HIGD1AP16, SPDYE18,
OR6W1P, RP11-299A16.1, ZNF331, RP5-1120P11.4, TRO, PCDHB6, AC128677.3, RPL7AP65, RPL7P18, OSGEP, RALGAPA2, RP4-669L17.8, L3MBTL1, CEACAM3, RPL21P121, TCAF1P1, RP11-467H10.1, ZNF34, SLC4A8, RP11-305O4.2, AC023491.2, DHDDS, REV3L, AC124914.3, SETP10,
EEF1A1P3, GLIPR1L1, CTD-3018O17.5, VN1R110P, PPDPFL, CDH18, GGTLC5P, RP5-1033K19.2, TMEM163, RP11-39E3.5, CATSPERQ, RP11-133N21.7, ZNF530, SPDYE8, PISD, ESR2, MIA-RAB4B, PFKM, NIPA1, RYR3, TRBV26OR9-2, RP11-723O4.3, SEPTIN7P5, IVNS1ABP, TTC3,
C15orf40, MACF1, H1-12P, ITGA4, PRKCI, BCAS3, AC007679.1, ZNF638, SPDYE9, RBP2, RP11-115A14.1, SPDYE11, FBXW10B, SOCS6, RNASEL, AP001052.1, PPEF1, GPR22, ODAD3, AC016577.1, RP3-468K18.6, MTND1P19, ADD2, RP5-1142J19.2, UNC79,
ACSM6, TANC2, POM121L7P, USP37, ZNF17, ARK2N, TIGD1, AHCTF1, RP11-184B22.2, LY75, CTD-2230M5.3, PTPRG, ZNF221, GOLGA6L5P, FNBP1L, MTMR4, RP11-116B19.2, ARFGEF1, PZP2P, IGSF9B, GUSBP4, CLASP2, RP11-374M1.9, LRRC37A16P, SETD2,
RPL7P29, SLC5A4, MAML2, RFKP2, FPR3, ANKRD10, MIA3, PSEN1, TBC1D8, ZNF782, GARNL3, EFHC1, CERKL, TNKS2, RP11-511H9.3, SFT2D2, SLC66A3, RP11-511I11.1, ALS2, BMS1P2, RPL18P10, CTC-575C13.4, CYP4A11, A1CF, RSRP1,
RALGPS1, OR51K1P, DOCK7, EIF4G2, MYORG, EIF2AK3, ERBIN, TIA1, DLG1, SLC25A36, BEST4, SH2D3C, TCAF1, MIA, VPS13B, RPSAP20, DSCAML1, CEP170, ZYG11B, CTNND1, RP1-200G19.1, DNAAF9, TPRXL, RP11-124L9.2, CDC42BPA,
OSBPL2, ASTN2, KLF8, CYP4F30P, CD180, SYF2P2, PHB1P19, AARS1, KLKP1, CKAP5, PPIP5K2, USP47, ZSCAN30, ZNF250, SLC2A5, SULT1C5P, RP11-1280N14.3, SGPP2, HECTD1, RP11-160N1.11, ZXDC, SIN3A, ATRX, KRT18P17, ATL3,
RARS1P1, CSPG4P5, ZNF35, GUSBP6, FIG4, PTPRC, RP11-5N11.1, FRYL, SNX30, EIF2AK2, B3GALNT1, TMEM181, DNAJC10, BAZ2B, KDM4C, TEX35, KAT2B, SNX18P3, RP11-484D2.3, PTGIS, RBFOX2, C1orf226, AC006116.20, FTH1P3, PIKFYVE,
SPDYE5, PIERCE2, SSBP2, ZMYM4, HAPSTR1, PIK3CA, AQR, STAT2, ERVW-1, RP11-98J23.2, POGZ, AC006960.5, CHD6, CPLANE1, ST18, TNIK, SAR1B, CHD9, RPL23AP51, ABCC9, MTND6P7, CDK4P1, RP11-209D20.2, RGPD8, SAT1,
EPG5, TENT2, ZNF513, SHC4, ZMYM2, HSPA13, USP9X, ZNF75BP, MED12L, DIDO1, ANKRD54, GNAI3, TPH2, AC093826.1, ZMYM1, ZSWIM5, ZNF410, NSUN5P1, SEPTIN7, LYPD6B, NDUFB4P2, API5, KLC4, ZNF311, ABRA,
RB1CC1, CREBRF, KCNV1, C2CD5, RPAP2, LYST, ROBO1, THADA, ACTG1P1, FSIP2, RIF1, TCF4, IGFL4, GPR161, RAD54L2, HACD3, FAM185BP, CTAGE13P, HELZ, SPIRE1, RABGAP1L, RGS13, TAOK1, OGT, MYCBP2

Transcription factor: ZNF75D (zinc finger protein 75D)
